Organism: Homo sapiens
Source: miEAA, GO Annotations indirect mature

microRNAs (10):
hsa-miR-3155b, hsa-miR-6862-3p, hsa-miR-3155a, hsa-miR-6886-5p, hsa-miR-6802-3p, hsa-miR-484, hsa-miR-6784-3p, hsa-miR-4268, hsa-miR-3663-3p, hsa-miR-4286

microRNA set: low-affinity glucose:sodium symporter activity (GO:0005362)
